microRNA set: regulation of dendritic spine development
Species: Homo sapiens
Database: miEAA, miRPathDB GO Biological process mature

microRNAs (3):
hsa-miR-451a, hsa-miR-200c-3p, hsa-miR-21-5p
